Organism: Homo sapiens
Source: Harmonizome dataset GO Biological Process Annotations 2015
Set type: biological process

Genes (195):
ABCA7, ABL1, ACSL6, ACTN2, ACTN4, ADCYAP1R1, ADORA1, ADRA2A, ADRB1, AHCYL1, AKAP6, AKAP9, AKT1, ANK2, ANK3, APOE, AQP2, ARRB2, ASIC2, ASPNAT, ATP1B1, ATP1B2, ATP1B3, ATP2B2, ATP8A1,
ATP8A2, AVP, AVPR1A, BAK1, BAX, BDKRB1, CACNA1D, CACNB2, CAMK2A, CAPN3, CASK, CAV1, CCL2, CCL3, CCL5, CCR1, CD19, CEMIP, CFTR, CHP1, CHRM1, CHRNB2, CLTRN, CNKSR3, CNTN1,
CRACR2A, CRH, CTSS, CXCL10, CXCL11, CXCL12, CXCL9, CYP4A11, CYP4F2, DLG1, DMD, DPP6, DPYSL2, DRD1, DRD2, DRD4, EDN1, EDN3, EDNRA, ERFE, F2, F2R, F2RL3, FFAR1, FGF12,
FGF14, FHL1, FXYD1, GAL, GALR2, GCG, GDNF, GLRX, GPD1L, GPER1, GRIK1, GRM6, GSTM2, GSTO1, HAP1, HBP1, HCRT, HOMER1, HTR6, HTT, IKBKB, IL13, IL1B, JPH2, KCNE1,
KCNE5, KCNH2, KCNJ11, KCNJ2, KCNQ1, KIF5B, LACRT, LEP, LGALS3, LPAR3, MAP2K6, MAPK9, MCHR1, MIF, MYLK, NEDD4L, NKX2-5, NLGN3, NOS1, NOS1AP, NPPA, NPSR1, NPY2R, OGA, ORAI1,
OXT, P2RX1, P2RX2, P2RX3, P2RX4, P2RX5, P2RX7, P2RY1, P2RY12, PARK7, PDGFB, PDGFRB, PDPK1, PDZK1, PINK1, PKD2, PKP2, PLA2G10, PLA2G1B, PLA2G6, PLA2R1, PLCG1, PLCG2, PRELID1, PRKCD,
PRSS8, RAB3B, RAB3GAP1, RELN, RNF207, RYR2, S100A1, SCN1B, SCN3B, SCN4B, SCN5A, SHANK3, SLC34A1, SLC6A1, SLC9A1, SNCA, SNX4, SRI, STC1, STIM1, STIM2, STK39, TACR2, TCAF1, TESC,
THY1, TNFRSF11A, TNFSF11, TRDN, TRH, TRIAP1, TRPC1, TRPC3, TRPC6, TRPV2, TRPV3, TSPO, UCN, VAMP7, VAMP8, WFS1, WNK2, WNK3, XCL1, ZP3

Gene set: positive regulation of ion transport
Any process that activates or increases the frequency, rate or extent of the directed movement of charged atoms or small charged molecules into, out of or within a cell, or between cells, by means of some agent such as a transporter or pore. (Gene Ontology, GO_0043270)
Link: http://amigo.geneontology.org/amigo/term/GO:0043270
